# TCP15 (AT1G69690)

Organism: Arabidopsis thaliana
Source: AGRIS AtRegNet

DAP-seq targets, PMID 27203113 (920):
AT2G33640, AT1G43775, CDT1B, AT4G18660, AT5G21105, AHL20, AT2G34350, AHL18, AT5G57610, AT3G31367, CIP1, AT1G35920, AT1G63640, AT5G15950, AT1G35614, AT4G24290, UBQ10, AT2G46580, BZR1, NAC044, AT4G32920, AT5G61997, AT5G24610, AT5G35240, AT3G52710,
MUG8, AT4G30780, AT3G29630, AT3G43863, AT1G74840, AT4G06636, XIH, AT4G02800, BT5, cpHsc70-1, GTE2, AT4G05591, AT4G02655, RPK1, AT3G49720, WRR4, AT4G02250, NET2B, GT2, AT3G06470, ABO3, AT4G08056, ATCSLA09, AT4G24610, AT4G35750,
AT2G21520, CYP735A2, AT1G71360, Iqd4, AT1G30870, GCT, AT1G13940, AT4G30820, AT1G02660, AT3G12930, AT4G12275, AT2G23710, AT2G01990, HY5, AT3G42540, AT3G57880, DAN1, GLR5, AT1G43760, NUDX25, AT5G49138, AT2G38450, AT2G06560, AT5G55180, DIN10,
PRAF1, AT4G36970, NAC012, AT3G43175, MAP65-2, AT4G25320, AT1G14810, AT2G07770, AT2G41231, AT3G15602, ERMO2, AT1G61640, AT5G22810, RHA2B, AT2G14180, AT2G11405, AT3G43528, iPGAM1, ERF14, AT1G48080, AT4G17560, AT2G06125, AT1G64142, UPL4, AT4G39985,
GLY3, AT3G43153, AT3G14410, AT3G25790, AT5G08480, AT3G29220, AT4G06497, AT3G44240, MIR862, MSL3, ARF19, AT1G43020, AT3G33080, AT5G14130, GID1B, CSY3, AT2G07791, AT4G33440, AFO, ROP1, AT1G76460, RALFL20, AT5G07590, AT5G39010, NAC2,
HTH, SPIK, LOG5, AT4G31615, AT5G19095, RIC10, RLT2, AT1G03830, HAM4, AT2G15500, RBR1, AT2G25520, AT3G61826, ATHM3, AT3G42240, AT5G32410, IQD1, AT3G30582, AT1G54520, Fes1B, AT5G56460, ACL5, ARP4, AT2G31218, ABI4,
AT3G31420, AT4G08370, AT1G60890, AT5G32053, AT3G23540, AT4G08345, AT1G79030, WRKY47, CHX24, AT3G08810, BES1, RLM3, CYCA1;2, AT3G41761, PIL2, EBS1, NDB2, AT2G01610, AT1G33010, AT3G27210, F8H, AT1G43980, AT3G27270, FLA9, AT5G43020,
AT5G28497, AT5G32345, RAV1, AT2G11970, EMB3142, AT2G20380, AT1G44050, AT3G32975, AT1G64140, PPa5, AT2G27660, BT2, AT1G30440, MYB3R-5, AT4G25070, AT4G08032, BRM, TPR2, AT5G65470, AT4G09875, SWN, RBL14, AT2G04810, AT3G11590, AT5G07960,
AT5G21950, CYP707A3, HA2, APT1, AT4G01330, AT1G64572, AT5G37125, AT1G68552, AT5G22520, RKF3, NBR1, AT5G24915, AT4G30830, AT3G11960, COR314-TM2, PAC, AT3G42316, NPSN11, AT1G64500, AT3G43270, AGL21, AT4G10860, AT1G05650, DREB1A, CXIP2,
AT1G04290, GGH1, AT1G43690, AT5G33300, GA3OX2, AT3G04850, WAG2, BRG2, BBX9, AT4G37950, AT5G38610, AT3G06130, AT3G63270, ZFN2, LIL3:1, SPL12, AT4G34310, AT5G57000, AT3G02290, AT3G44093, AT5G40860, AT3G30818, NIA1, HB16, AT3G22550,
AT1G33910, AT5G26775, HSFA3, AT2G09187, AT5G57950, SCRL21, AT3G62060, PAP1, AT2G12945, AT2G06540, AT1G80130, LAC10, CKL2, SBE2.2, AT4G32915, AT1G36730, AT2G36360, AT1G12490, SPL14, LAC16, AT5G24155, RHD3, AT5G20430, AT1G40104, AT5G38300,
AT3G58730, SBH2, RPN1A, AT3G31051, NAC3, NAC076, RABA4C, ATHB-15, AT3G33055, ESP1, EME1B, RGA1, AT1G72220, ELF5, AT5G28765, AT3G04000, AT3G15870, EXL2, NTF2A, DDF1, AT2G18360, LBD41, AT2G42100, FD1, AT5G29890,
HY2, AT1G11120, AT3G15200, WNK9, AT4G33310, AT1G43005, AT5G36905, AT1G80831, DCP2, AT1G22910, Cand7, AT4G10010, AT4G33180, AT3G50651, FRO8, AT3G07425, GBF3, AT2G04510, BIP1, ENT7, AT3G44010, 4CL1, AT5G03430, FTSH11, AT3G31365,
AT4G20840, AT3G44380, NET3A, AT3G10415, TPPH, AT5G17725, AT5G42950, AT1G78230, AT3G47530, AT5G35200, AT3G08640, SUC1, AT2G43230, AT2G01840, AT4G22770, AT4G16380, PLA2-ALPHA, AT4G17670, ATRER1C1, BZIP61, AT5G03310, ZAP1, AT2G10300, AT1G35420, AT4G14135,
BRI1, NAC007, NCED3, VMA10, BGLU29, ECT10, AT1G02228, AT4G17800, AT1G37170, WAG1, BEH4, AT4G14200, AT4G04925, AT5G28667, AT1G70620, LBD4, CRF10, AT5G15000, AT5G41675, AT5G21280, AT4G03860, AT3G06770, CMPG2, AT1G69000, AT2G07240,
AT3G46430, ERF8, AGL104, BRG3, AT2G13180, AT5G66290, AT4G29310, CIA2, AT4G08760, PYL6, AT5G08695, AT3G15585, AT5G05910, STP12, AT1G01453, AT3G09180, AT3G24780, HMGB5, AT4G04190, AT1G24300, AT5G35336, AT3G50340, EXGT-A3, RBP47B, AT5G05050,
AT5G39030, AT4G07920, SAUR21, ABCG41, AT1G15757, IPT9, AT3G28295, LUG, AT5G18590, AT4G10940, AT3G30320, AT1G42200, AT5G21020, BZIP34, AT5G54865, TRM25, AT2G44730, PRXCA, PUB9, AT5G02385, EPC1, AT2G01023, AT3G05230, AT4G32020, MRLK,
AT3G33103, AT5G64780, AT3G06090, OASA2, IDD5, AMS, MYB17, CRN, RBOH F, AT3G44420, AT1G62290, AT5G19760, AT3G29830, UGT73B5, GH9B10, DIM1B, MIPS1, AT3G32940, AT4G20930, AT5G57580, SHS1, GA3OX4, AT3G19550, AT2G04580, AT2G46535,
UGT72E2, PYL5, BGAL10, AT1G14580, AT1G20890, AT1G53980, AT5G33421, AT5G24810, AT3G23470, ATLP-1, CNGC14, AT3G60760, FBH3, AT1G63630, REV, VFB1, BIM1, PIN1, AT3G08762, AT2G46380, AT5G40470, RLP41, AT3G33205, AT1G33450, AT1G77040,
BOP1, MYA1, AT1G34220, AT4G31441, AT5G11230, AT1G07870, MYB79, SNRK2.4, AT3G42590, PLDALPHA1, SSP4, PIL1, AT3G21140, TPPI, ACP4, AT4G16750, AGL6, AT1G04150, AT1G28280, MS3, LCR5, TBL10, AT2G02690, AT5G20880, BIO2,
POM1, NAC004, AT3G46540, AT3G52520, CESA6, AT5G37250, BGAL12, AT5G65900, NADP-ME3, WRKY11, GBF2, AT1G06002, AT5G02580, AT5G35602, AT5G10990, AT5G06278, AT5G45905, AT5G62570, AT1G43740, AT4G21213, TPC1, GOS12, AT5G10820, KAK, GH9B17,
AT2G45590, AT4G02860, NUDT16, AT4G39780, HA3, AT1G36732, AT3G41345, AT5G06590, TMO6, AT5G04780, AT2G06390, KIPK, AT1G20132, GTE7, BBX28, AT1G72390, RLP42, VLN1, LBD18, AT1G20880, AT5G02340, UBA1, ABCG29, ADS1, UGT76D1,
AT5G32471, CHX12, AT4G29090, AT4G23490, AT3G48030, AT1G12230, RS2Z33, AT3G61690, AT3G09000, AT2G41770, AT5G57885, AT4G14350, AT4G34975, UBP26, MYB120, AT2G16420, PIP3, AT2G35880, AT1G13540, AT4G24060, AAH, AT5G56240, ERS2, COL4, FRS5,
AT5G15853, AT1G66210, ABCB23, AHL19, AT5G31980, UBC16, AT4G35320, DMS11, AT1G28400, APC6, AT4G38900, THFS, EXO70H4, AT2G42150, AT5G17350, TIC, COR47, AT4G06474, iqd2, AT2G43340, AT5G14690, NAGS2, AT5G66770, GPAT5, TAF15,
AT4G07515, CAT8, AT4G07932, AT2G46550, AT1G52615, LOX3, CKX5, SOB3, GAMMA-ADAPTIN 1, EXL3, RALFL22, PME3, GATA9, NAC048, AT5G45650, AT5G12220, FRO2, INO, NEF1, AT1G02391, IAMT1, AT1G05835, AT2G12330, SPL1, AT4G06551,
AT1G12990, AT5G43405, SHV3, AT5G26590, AT5G49120, AT3G10610, AT5G67455, UNE12, AT3G44245, RLP39, AT5G23955, AT4G16155, AT3G03670, AT1G80745, XND1, AT5G49746, AT4G39360, MGL, AT2G27080, AT1G11265, AT2G10020, LUL4, CYP71B23, AT4G04405, BON1,
AT2G12640, AT3G43260, AT3G43740, GATA12, AT5G62960, APL, AT1G20390, AT3G42716, TPS11, AT3G15220, AT5G13548, AT2G04795, AT1G64560, AT3G43402, AT1G59910, TRZ3, AT3G44005, FRS3, AT3G42712, RSZ21, AT4G17505, HAT2, AT1G37669, AT3G55735, AT3G19970,
Tic62, AT3G12710, AT4G26555, AT2G10250, AT1G42120, CESA1, VEL1, AT5G21070, AT1G79470, AT1G50770, AT2G45230, AT2G37130, AT5G49870, AT1G01320, HB17, AT5G40050, AT1G10880, URH2, SPK1, AT3G44330, AT5G09876, AT3G55420, WRKY68, AT5G18130, AT1G37000,
WRKY39, BBX16, AT-IE, RBP47A, GH9B9, AT5G37570, AT1G20070, NIMIN-3, AT1G43940, AT4G08078, AT4G27100, AT3G42794, AT1G24256, EDR1, AT1G05135, WRKY21, CEN2, AT1G80440, AT3G33069, AT5G52330, AT2G33280, BON2, AT3G56060, AT4G07820, AT4G28240,
CYP79B3, emb1187, NUP1, NFXL1, AT4G39955, AT2G47370, AT1G74360, SIG4, WIP3, AT5G65305, AT1G38185, AT2G44660, CCA1, WRKY7, RGP5, APX1, CYP706A3, AT5G59020, XLG1, RPS15, AT2G39950, PUB19, AGL42, AT3G18770, HB-2,
AT1G21400, AT5G08139, TSD2, AT5G27920, AT5G42930, AT3G30724, ACR9, PnsL4, AT3G58430, HDS, ERF4, AT4G07524, AT5G55840, AT5G47060, STO, AT4G35880, ESC, ILR2, AT3G33572, GolS2, AHL22, AT1G66290, AT5G45210, AT3G46410, AT4G20180,
AT5G61190, AT2G22426, AT3G22104, AT5G58005, AT2G34760, AT4G07380, AT2G04041, AT5G35601, AT5G06980, AT1G31100, AT5G04310, ASE2, AT3G44370, IAA10, AT2G46670, AT3G30834, AT4G04460, AT3G42190, AT5G48220, AT2G08986, AT1G44040, ATSRL1, NRT1.8, emb2444, PLAT3,
AT3G57810, AT5G28660, AT3G29791, AT1G60150, AT2G11610, AT3G42380, AT4G03640, AT2G23650, AT5G31804, AT5G21940, AT3G42047, AT5G16250, AT2G10590, ARI11, CER1, AT1G43624, AT2G38255, AT1G09390, AT5G62890, AT3G20300, AT1G20875, AT3G32035, AT4G25260, AT5G65533, AT1G71110,
AFH14, AT4G10500, AT5G01390, EML3, AT1G25520, AT4G35400, AT3G56330, AT1G36360, NAC083, CESA5, SPP, AT3G17020, AT3G27327, AT3G33058, AT4G30940, INT4, AT5G49530, CES, AT5G14230, BCB, THAS1, AT5G49500, OFP1, FLA12, TRP1,
AT2G11166, AT1G06170, AT5G38275, AT1G70185, AT4G30825, AGO9, AT5G41560, AT4G20480, AT5G58000, AT1G34230, AT3G60328, AT1G22065, SPDS3, AT2G13720, AT2G23020, AT2G07160, AT2G44830, UMAMIT10, AT5G43185, LEC1, AT3G33076, AT5G47430, AT1G62510, AT5G34358, AT2G22482,
AT1G02020, AT3G53950, AT3G54780, AT5G35416, ERS1, AT1G01073, AT1G67328, AT5G57410, AT2G10910, PERK12, CDF1, COP1, AT2G07635, BGAL1, UFO, AT5G18610, AT5G28410, CRK, RDUF1, AT2G38260, AT3G43070, AT5G29015, AT5G14790, AT2G42270, AT3G30715,
CAS1, ABCB21, AT1G70750, AT1G27040, AT1G15800, AT4G33560, AT4G02480, LCR66, AT3G13760, AT3G41979, UBC25, AT1G51840, ARK2, SNRK2.10, FBA5, AT5G11430, AT1G42230, AT3G02910, NAS2, CLPB4
